diabetes mellitus, insulin-dependent; diabetes mellitus, type 1; diabetic nephropathies; diabetic nephropathy
Homo sapiens, Harmonizome dataset GAD Gene-Disease Associations

disease cluster belonging to disease group immune (Genetic Association Database)

Set type: disease
Association: gene-disease associations curated from genetic association studies
Measurement: genetic association by data aggregation from genome-wide association and other genetic association studies

Genes (11):
- PRKCSH (PRKCSH beta subunit of glucosidase II)
- DDOST (dolichyl-diphosphooligosaccharide--protein glycosyltransferase non-catalytic subunit)
- APOE (apolipoprotein E)
- CCR5 (C-C motif chemokine receptor 5)
- CCN2 (cellular communication network factor 2)
- CCR1 (C-C motif chemokine receptor 1)
- LGALS3 (galectin 3)
- ACE (angiotensin I converting enzyme)
- NPY (neuropeptide Y)
- TGFB1 (transforming growth factor beta 1)
- AGT (angiotensinogen)
